# FOXD4L3 (forkhead box D4 like 3)

Organism: Homo sapiens
Source: ChEA3, Enrichr query co-occurrence library
Content: the 300 genes that most often appear with the factor in gene lists submitted for enrichment analysis

Co-occurring genes (293):
FOXD4, FOXD4L6, FOXD4L1, FOXD4L4, FOXD4L5, DPP6, FOXE1, ADRA2C, SLC6A2, PAX9, PAX5, DLX6, FOXG1, CACNA1A, FOXB2, SOX1, POU4F2, FEZF2, FOXF1, LHX6, LHFPL3, MSX2, NBPF15, PTPRN2, LOXL2,
ACTA1, SALL1, RBFOX1, GDF15, LPAR1, RGMA, IRX1, OTX2, ZEB2, HMX1, SIX6, TFAP2A, PAX3, COLEC11, MECOM, PITX2, POTEG, PCDH17, SOX17, FOXD3, MNX1, CSMD1, OLIG3, DHX15, RXRA,
PAX7, HS3ST2, MMP25, OLIG2, GFI1, EVX2, MRTFA, TBX15, EGR4, SHANK2, SIX3, FAM27C, CHD6, NR5A1, DMRTA2, TBX4, PCDH8, POU4F1, GATA6, POU4F3, KIF26B, LHX2, BHLHE23, UNCX, DLGAP2,
LGALSL, BARHL1, HOXD9, PDE4DIP, EN2, FCGBP, DPYSL2, ZIC3, ARHGEF35, AGAP4, POTEM, INSM1, L1TD1, CHRM2, PCDHGA5, DLX4, SOX11, FOXA1, KCNMA1, TLX1, TBC1D3B, POTEH, NPY, SLC32A1, NCOA3,
PAX1, HOOK1, TRAF3, KLF4, TBX3, NPTX2, EVX1, FOXB1, RIMS2, ADCYAP1, ZNG1C, ESRRG, LMX1B, BARHL2, FOXC2, NR2E1, TRPM2, ANKRD20A4P, PTF1A, BHLHE22, FABP5P1, LIN28A, GDF6, FOXE3, ZIC4,
KCNH4, PRDM1, LHX1, TAMALIN, SPAG6, HS3ST4, PLPPR3, INF2, CDH19, HHAT, PCDH10, CAMK2N1, CUX1, HOOK2, NR2F2, DLEC1, LGALS12, ASCL1, IRX4, FOXC1, GATA4, LRIG1, CACNA1B, POU3F3, DLX1,
MELTF, CASZ1, CUX2, SKOR1, IKZF1, IRF4, RPRM, LHX8, POU3F1, GSX1, HELT, MAF, MEIS1, ABR, FZD2, MYCN, CPLX2, OTP, SMARCA2, NFASC, LHX3, TOX, PRDM16, POU3F2, TAL1,
AGRN, MICALL2, DBX1, FOXI2, TBX21, OSER1, PTGER4, ADGRB1, TBXT, CNTNAP5, ZNF717, ALDH1A3, NKD2, CACNA1E, DLX2, JAG1, IGSF3, PXDN, GRID2, MYOD1, FGFR1, NRG1, HAND2, NTM, SIM1,
TLX3, HOXB13, DLK1, RYR2, EGR3, MYC, SIM2, SALL3, CCN2, NPAS4, PLD5, SULF2, PAX8, PAX6, NEUROG2, PRSS3, NPAS1, CDH8, HYDIN, ONECUT1, SOX14, NFIC, SCRT1, GSC2, SIX2,
SMAD2, SORCS1, PGM5, CYP26C1, TFAP2B, ZNG1F, PDPK1, BMP2, ERBB4, LMX1A, GBX2, SERPINB8, GREM1, GATA5, NLRP6, FZD1, SPON2, EMX1, GATA2, SNTG2, FERD3L, ISL1, DACH1, DRGX, ZIC5,
KLRG1, DSCAM, DMRT1, ADRA2A, FCGR1A, MUC12, NPIPB3, SHOX, OVOL1, PTP4A3, WNT10A, GLI2, BMP7, VSX1, NFIB, NR4A3, SLIT2, PCDH7, NANOS1, TBX5, MN1, NXPH1, LUZP2, IRX3, ISL2,
MEOX2, HCN1, MEF2C, SLITRK6, HOXC12, TBX1, ONECUT2, CBLN2, ABLIM1, GOLGA6L6, FAM86B1, PRKCB, MYEOV, NRXN2, SATB2, FMN2, GPR25, HLX
